Organism: Macaca mulatta
Source: Gene Ontology annotations
Aspect: biological process
Evidence codes: IEA electronic annotation; ISS sequence or structural similarity

Genes annotated directly (4):
- HNRNPA1 (heterogeneous nuclear ribonucleoprotein A1): involved in, IEA; ISS
- HSF1 (heat shock transcription factor 1): involved in, IEA
- MAPK13 (mitogen-activated protein kinase 13): involved in, IEA
- ZC3H12A (zinc finger CCCH-type containing 12A): involved in, IEA

GO term: cellular response to sodium arsenite
Any process that results in a change in state or activity of a cell (in terms of movement, secretion, enzyme production, gene expression, etc.) as a result of a sodium arsenite stimulus.
Identifier: GO:1903936
Parent terms: is a cellular response to arsenic-containing substance; is a cellular response to salt; is a response to sodium arsenite
